Disease: CD40 ligand deficiency
Species: Rattus norvegicus
Database: Rat Genome Database disease ontology annotations
Description: A combined T cell and B cell immunodeficiency that is a X-linked immunodeficiency with hyperimmunoglobulin M (XHIM) affecting isotype switching and is caused by the absence of CD40 ligand which is normally expressed on activated CD4+ T cells. Individuals with this mutation are unable to switch from IgM to IgG, IgA and IgE.
Identifier: DOID:0060022
Synonyms: HIGM1; HIGM1 syndrome; HIGM1 syndromes; HIGMX-1; hyper-IgM immunodeficiency syndrome, type 1; Hyper IgM Syndrome 1
Parent terms: is a X-linked recessive disease; is a hyperimmunoglobulin syndrome; is a combined T cell and B cell immunodeficiency
Child terms with annotated genes: ectodermal dysplasia and immunodeficiency 1 (1)
Evidence codes: ISO sequence orthology

Genes annotated directly (2):
- Cd40 (CD40 molecule): ISO from ClinVar PMID:25741868
- Cd40lg (CD40 ligand): ISO from OMIM; ISO from ClinVar PMID:10366125; ISO PMID:15358621; 4 more | disease progression, ISO PMID:21841160

Further genes annotated to more specific terms (1):
- Ikbkg (inhibitor of nuclear factor kappa B kinase regulatory subunit gamma)
